Relations of Homo sapiens TBC1D9 in curated interaction databases, through Pathway Commons

TBC1D9 interacts with ABHD16A (IntAct/BioGRID) [PMID 28514442, 33961781]; ADAM10 (IntAct) [PMID 26686862]; ARL8A (BioGRID) [PMID 33961781]; BTNL9 (BioGRID) [PMID 33961781]; C19orf38 (BioGRID) [PMID 33961781]; C3orf18 (BioGRID) [PMID 33961781]; CPT1A (IntAct/BioGRID) [PMID 28514442, 33961781]; CTAG2 (BioGRID) [PMID 33961781]; DDX41 (IntAct/BioGRID) [PMID 26496610]; EFNB1 (BioGRID) [PMID 33961781]; EPHA1 (IntAct/BioGRID) [PMID 28514442, 33961781]; FAXC (BioGRID) [PMID 33961781]; GABARAPL1 (BioGRID) [PMID 22354992]; GABARAPL2 (BioGRID) [PMID 22354992]; H2AC21 (BioGRID) [PMID 33961781]; KIR2DL4 (BioGRID) [PMID 33961781]; KLHDC10 (BioGRID) [PMID 33961781]; KRAS (BioGRID) [PMID 34079125]; LAMP2 (BioGRID) [PMID 34079125]; LAMP3 (BioGRID) [PMID 34079125]; LAMTOR1 (BioGRID) [PMID 34079125]; LANCL1 (IntAct/BioGRID) [PMID 26186194, 28514442, 33961781]; LRRC25 (BioGRID) [PMID 33961781]; MAP1LC3A (BioGRID) [PMID 22354992]; MAP1LC3B (BioGRID) [PMID 22354992].
TBC1D9 interacts with MRS2 (IntAct/BioGRID) [PMID 28514442, 33961781]; MUL1 (IntAct/BioGRID) [PMID 28514442, 33961781]; MYCBP2 (IntAct/BioGRID) [PMID 21653829]; NAA25 (BioGRID) [PMID 33961781]; PIP4P2 (IntAct/BioGRID) [PMID 28514442, 33961781]; PKN2 (BioGRID) [PMID 33961781]; PLK1 (BioGRID) [PMID 25659891]; PRICKLE3 (IntAct/BioGRID) [PMID 26496610]; PRPF38B (IntAct/BioGRID) [PMID 26496610]; PUS7 (BioGRID) [PMID 33961781]; RAB2A (BioGRID) [PMID 34079125]; RAB9A (BioGRID) [PMID 34079125]; ROCK2 (BioGRID) [PMID 33961781]; SH2D4A (BioGRID) [PMID 33961781]; SH3PXD2B (BioGRID) [PMID 33961781]; SLK (BioGRID) [PMID 33961781]; SNRPE (IntAct/BioGRID) [PMID 26496610]; SRSF2 (IntAct/BioGRID) [PMID 26496610]; SSB (IntAct/BioGRID) [PMID 26496610]; STK10 (BioGRID) [PMID 33961781]; STK24 (BioGRID) [PMID 33961781]; STK25 (BioGRID) [PMID 33961781]; STXBP1 (BioGRID) [PMID 33961781]; SUN3 (BioGRID) [PMID 33961781]; TBC1D9B (IntAct/BioGRID) [PMID 28514442, 33961781].
TBC1D9 interacts with TNIP2 (BioGRID) [PMID 27609421]; TOP3B (BioGRID) [PMID 35748872]; VIRMA (BioGRID) [PMID 29507755]; VRK1 (BioGRID) [PMID 33961781]; YME1L1 (IntAct/BioGRID) [PMID 26496610].